Organism: Homo sapiens
Source: DisGeNET, all sources
Class: Disease or Syndrome

Score 0.3 or more (4):
SCNN1B, SCNN1G, SCNN1A, REN

Score below 0.1, mostly text-mined (15):
NEDD4L, NEDD4, CYP11B2, NR3C2, CFTR, AGT, CYP11B1, UBE2K, HMBS, HSD11B2, PRKN, HGS, ASIC5, MUL1, CBLL2

Disease: Liddle Syndrome
UMLS: C0221043
